18S rRNA cytidine N-acetyltransferase activity
Homo sapiens, Gene Ontology annotations

Catalysis of the reaction: a cytidine in 18S rRNA + acetyl-CoA + ATP + H2O = an N(4)-acetylcytidine in 18S rRNA + ADP + phosphate + CoA + H+.

Identifier: GO:1990883
Parent terms: is a N-acetyltransferase activity; is a catalytic activity, acting on a rRNA
Aspect: molecular function
Evidence codes: EXP inferred from experiment; IBA biological aspect of ancestor; IEA electronic annotation

Genes annotated directly (1):
- NAT10 (N-acetyltransferase 10): enables, EXP PMID:25411247; IBA; IEA
